CCKR signaling map ST Homo sapiens P06959
Homo sapiens, Enrichr library Panther 2016

Set type: genes taking part in a curated pathway
Resource: http://www.pantherdb.org/pathway/

Genes (165):
ACAT1, ADCY1, AKAP1, AKT1, AKT1S1, AP2M1, ARAF, ARHGAP4, ARHGEF28, ARRB2, ATF2, BAD, BAX, BCAR1, BCL2, BCL2L1, BIRC2, BIRC3, BRAF, CALCA, CALM1, CAMK4, CAMKK1, CASP3, CCK,
CCKBR, CCND1, CD38, CDC42, CDH1, CETP, CHGA, CLU, CNKSR1, CPE, CREB1, CREM, CRK, CSK, CSNK1A1, CSNK1D, CTNNB1, CXCL1, CXCL2, CXCL8, DNM1, EIF4E, EIF4EBP1, ELK1, ELK4,
FOS, FOXO1, FOXO3, GAST, GCG, GNB1, GNG2, GSK3B, GUCY2D, HBEGF, HDAC7, HDC, HSPB1, IER3, IRS1, ITGAV, ITGB1, ITPR1, JAK2, JUN, LYN, MAP2K1, MAP2K2, MAP2K4, MAP2K5,
MAP2K6, MAP3K11, MAP3K14, MAPK1, MAPK10, MAPK14, MAPK3, MAPK7, MAPK8, MAPK9, MCL1, MEF2B, MEF2C, MEF2D, MEN1, MMP3, MMP7, MMP9, MOB1A, MYC, NFATC2, NFKBIA, NOS1, NR2C2, NR4A1,
ODC1, PAK1, PDE1A, PDPK1, PIK3CB, PIK3R1, PLA2G4A, PLAU, PLCB1, PLCG1, PPARG, PPP3CA, PRKACA, PRKACB, PRKACG, PRKCA, PRKCB, PRKCD, PRKCE, PRKCH, PRKCQ, PRKD1, PRKD2, PRKG1, PTEN,
PTGS2, PTK2, PTK2B, PTPN11, PXN, RAC1, RAF1, REG1A, RGS2, RHEB, RHOA, ROCK1, RPS6, RPS6KA1, RPS6KA3, RPS6KB1, RYR1, RYR2, RYR3, SERPINB2, SERPINE1, SHC1, SLC18A2, SOS1, SP1,
SP3, SRC, SRF, STAT3, TAC1, TACR1, TCF4, TFF1, TFF2, TPCN1, TPCN2, TPST1, TRAF6, YES1, YWHAB
